# cholesterol 26-hydroxylase activity

Organism: Bos taurus
Source: Gene Ontology annotations
Aspect: molecular function
Evidence codes: IBA biological aspect of ancestor; IEA electronic annotation

Catalysis of the reaction: cholesterol + H+ NADPH + O2 = 26-hydroxycholesterol + H2O + NADP+.

Genes annotated directly (1):
- CYP27A1 (cytochrome P450 family 27 subfamily A member 1): enables, IBA; IEA

Identifier: GO:0031073
Parent terms: is a steroid hydroxylase activity; is a oxidoreductase activity, acting on paired donors, with incorporation or reduction of molecular oxygen, another compound as one donor, and incorporation of one atom of oxygen
